# HDAC6 (histone deacetylase 6)

Organism: Homo sapiens
Source: ChIP-Atlas target genes
Method: ChIP-seq peaks within 1 kb of the transcription start site, averaged over public experiments; at most 1,000 genes are listed

Genes ranked by mean peak score (1000):
GREB1, CASP7, PDZK1, FKBP4, ADAMTSL5, RNF223, RPS6KL1, OVOL2, TFF1, TPD52L1, CYP1B1, CHPT1, CCDC88C, TIPARP, SLC25A24, AMZ1, MCF2L, AKAP1, MANEAL, NAB2, NFKBIA, TMEM229B, PLEKHH1, C1QTNF6, LY6E,
USP31, ZNF185, UPF1, FOXK1, CABLES2, LAMC1, SPTBN4, BLVRB, DOK7, KEAP1, TTC39A, RGS10, TFAP2C, LYPD6B, AFF1, VPS26C, FBP1, CRKL, CST6, CCN5, RAB40C, DMRT2, TBX2, KIF21A, SEPTIN9,
UNKL, SLC25A36, SLC25A42, DECR1, C1orf162, FMN1, VWA2, CXXC5, SPATC1L, ZBTB37, BRI3BP, MTRNR2L2, TTC6, FOXA1, MICOS10-NBL1, MICOS10, DNPEP, MTRNR2L8, SNAI1, COLEC12, CLASP2, TCIRG1, UGT2B15, ANXA9, RCOR3,
SERPINA1, LATS1, FUT4, TUBA1A, ACACB, ZNG1E, ZNG1C, TPD52L2, YPEL2, ACIN1, TMED8, SYNE3, IKBKG, ZNG1F, GPSM1, ANKRD2, DSN1, SP2, VEPH1, ZNF346, MYZAP, GCOM1, TLE1, NIPSNAP2, CCNP,
NT5DC3, TP53I3, PNKD, SLC25A19, LRRC58, PRUNE1, MINDY1, CFAP206, PERP, EHF, RGPD2, RGPD1, HSPB8, CAP2, ARID5B, ZNG1B, ADARB1, PRSS27, WNT16, LONRF2, PGLYRP2, ZFYVE28, WDR74, CFAP99, NPEPPS,
POLR3F, DZANK1, PCYT1A, SHANK2, SLC1A5, MTRNR2L10, TTC39C, RNF144A, DNM2, KCTD11, TST, MTRNR2L9, RTEL1, CYP4F11, SYT12, ARHGEF16, HK1, IL20, LEMD2, GRAMD1A, ROBO3, OBSL1, INHA, RFX1, RPS6KA2,
CASKIN2, SLC45A4, LOC102723996, ICOSLG, CDH18, NLK, FGFBP2, HNRNPL, TNS1, OSBP, LTBP1, DMPK, FRMD5, TBXA2R, MTRNR2L6, EXT2, EVI5L, NAIP, SLC29A1, SLC10A3, OAZ3, RALGPS2, DLC1, FADD, BCL3,
TOM1L2, DRC3, SNX10, VASN, PRSS22, HOMER2, ARFGEF2, FNIP2, KLRF2, CIC, ZNF746, B3GNT6, GATAD2A, MAPKAPK5, ITGB2, SSTR2, ZNF687, ZNF552, MEF2A, PABPN1, SHCBP1L, ASPG, FARSB, PCIF1, FBH1,
ANKRD16, ESR1, TPBG, CRK, ZNFX1, POLDIP3, ZNF385B, PTP4A2, AMOTL2, BHLHE40, PTMA, STC2, SETD2, PAQR5, ABCA3, HUWE1, EXOSC5, BCKDHA, FUS, UBE2I, SLC19A1, RBBP5, PDCD6IP, NUP85, ANKHD1-EIF4EBP3,
ANKHD1, USP17L15, H4C15, H4C14, MICAL3, KHSRP, UNC5B, SIRT4, BATF, RPS29, PKIB, SH2D3C, LRRC26, TTC21B, ANAPC7, SRSF7, H2AC19, H2AC18, SLC16A3, TM7SF2, ANGEL1, KRT36, MEIS1, UFM1, KDM4B,
HSP90AB1, CACNA1H, ITGB3, TRAF7, B2M, DYSF, SEC14L5, ATP5MG, SH3BGR, LCA5L, GOSR2, C19orf48P, SART3, ISCU, USP17L5, USP17L30, USP17L29, USP17L28, USP17L27, USP17L26, USP17L25, USP17L24, PNO1, RHOBTB1, MRPS7,
GGA3, ZBTB5, SMAD3, ACBD6, SLC25A25, NAIF1, NVL, GTF2B, HRK, ZNF576, IRGQ, FBN1, CSK, ZRANB2, ZNF335, SF3B3, COG4, RAB5B, IRF2BPL, EEF1A1, MYH11, H4C12, TSN, UBE2L3, TRIM2,
SEMA3B, H4C11, PSMD12, MAP3K11, TOMM40, PKM, H4C3, SEMA4G, DLL3, DCLK1, ITPK1, ZNF654, EFTUD2, CGGBP1, DNAAF19, PRDX1, RPS27, CUEDC1, EIF3E, BLCAP, PCTP, KCTD1, SLC11A2, RABL2B, PAX9,
PPP2R3A, SKP1, RP1, SP1, NBPF1, IL17RB, CHDH, UPF2, STAM, APPL2, SLC27A2, NR0B2, LARP1, CACTIN, SLC7A2, TANGO6, FBXO34, PROP1, H2AX, SRSF2, MFSD11, TOB1, ZNF823, ZBTB4, POLR2A,
PGCKA1, HSPA9, H2BC21, H2AC20, FAM53C, CDC25C, NDRG2, FIBCD1, ARHGEF40, FGF18, H2BC12, H2AC12, NME6, MAF1, PHACTR2, H1-4, PKD2L2, EIF1, NCOA7, RPLP1, PUM2, RAD23A, PROSER1, NHLRC3, NUP214,
PI4KB, ARRB1, ZBTB7A, ARRDC2, JUND, BTG1, UQCRH, LRRC41, GAGE2C, GAGE2B, GAGE2A, SRD5A1, RPL27, RAB11B, SESN1, RPS20, AP3M1, ADK, STMN3, RABL2A, COL6A5, TBC1D10B, MYL11, MACIR, CALM2,
SEC61B, HSH2D, ALG2, FAM3C, ASXL1, AMD1, IPO13, SULT1A4, SULT1A3, SLC35B1, RPLP0, NR2C1, DDX39B, OVOL1, H2BC11, H2AC11, MAT2A, CDH1, ACE, RPS2, RORC, CEBPD, BCAR3, REXO1, CYP3A43,
DCAF7, NME1-NME2, NME1, TMEM17, HADHB, HADHA, P2RX7, RPL28, ASGR2, POLR2J3, TBCK, AIMP1, PLXNB2, GFOD1, EEF2, BCAT1, GADD45B, ERG, JAKMIP1, IQGAP2, EOMES, STAM2, PHF3, GPR108, GAGE7,
GAGE6, GAGE5, GAGE4, GAGE12I, GAGE12F, GAGE12B, TTC8, LUC7L2, H2BC5, FMC1-LUC7L2, FMC1, CSRNP1, ID1, SIMC1, GSTA4, S100A10, RPS6, MSH3, DHFR, WIZ, HEXIM1, H2AC21, H2BC8, H2AC8, STIP1,
MLPH, CHMP5, BAG1, TRIM45, OXCT2, LPIN1, MVB12B, DDIT4, ZC2HC1C, TMEM60, PHTF2, OPRD1, BRD2, ACYP1, TRAF2, PIK3CD, NAT10, RCC1, PRKACA, PMAIP1, GPAM, EIF4G2, DDX5, FBXO31, CHST11,
SUPV3L1, MISP3, HNRNPH1, TJP1, SMC2, DTNB, PES1, IMPDH2, AK2, VDAC2, RSRP1, RPS12, IER3, EIF4A1, CIRBP, STRIP1, MAGOH, KAT6B, TUBB4B, TP53I11, MEI4, EIF4E3, ESYT2, PSMD1, STK40,
PIP5K1B, COX5A, APTX, SMG5, RPL38, JAK1, ADPGK, RANBP2, POLR3E, CCNL1, BRAF, KCNB2, FOXO6, TTI2, BASP1, NFE2L2, MAP1B, ARMH4, HSP90AA1, ZC3H10, TFPT, PRPF31, NOP14, KIFBP, GRK4,
PDGFD, LY9, FAM199X, TMEM130, SSNA1, RPL10, RASSF5, ANAPC2, RAB7A, GTPBP6, SNX5, MGME1, DNAJB5, LYRM4, FARS2, DDIT3, TUBA1C, FAM151B, UBE2S, EMILIN2, SLC3A2, GIPR, EGR2, CBR3, PRSS23,
PCBP1, RGS19, OPRL1, MACO1, FJX1, NDUFS7, MAD2L2, LRCH4, FBXO24, DRAXIN, CIBAR1, SKA1, MOB2, JPT1, FGFR1, ZC3H12B, TMEM150A, RHOF, THEM6, G3BP1, PTK7, PLAG1, MNS1, MAP2K7, DNAJB4,
CHCHD7, ALKAL2, SOCS3, CALHM6, IFRD1, HNRNPAB, HFM1, CWC25, ATOH8, RABGGTB, HDAC4, EIF4A3, USP1, UNC5A, OSGEP, H3-3B, ARHGAP45, APEX1, PSMG2, DHRS2, CEP76, TMEM259, SLC60A2, FAF1, AXL,
COXFA4, GRAMD1B, ZNF799, TICAM2, HNRNPA1, CWF19L1, CBX5, PDE4A, IER5L, H2BC4, H2AC6, FAM169BP, DUX4, NXF1, KCTD12, CRTAP, THBS4, RPTOR, MTX3, H1-2, RPL29, H3C2, CYP51A1, PHF19, CIAO3,
AMZ2, STT3A, MRPL44, ELK4, TCF3, RGS6, RASA4B, STX11, PSMD9, HPD, ABCA5, TAF12, SH2D2A, NTRK1, BFSP1, UBFD1, TUBB2B, IRF9, EARS2, DYNC2I1, DEF6, ARSI, SRSF5, FRMD6, KSR2,
RIN2, ARIH2, NPPC, JUNB, TRMT61B, HACD1, ICE1, HAX1, DENR, COX7A2L, CHN1, SUDS3, OGDH, NUDT4B, NPAS4, ITPR3, HERC5, CLK1, AP3S2, RALA, PAK1IP1, MXD3, JUN, GOLGA5, C6orf52,
TMEM51, SS18L1, PSMA7, PACSIN2, PLPP3, PATJ, ZFP36L1, ZBTB40, RPS23, IRF1, FAM43B, ATP6AP1L, MKRN2, LBH, BCL2A1, ARHGEF5, NUP62, IL4I1, DNAJC1, ATF5, ZMYM2, SLC7A5, ASCL2, RAB20, MAGI3,
IER5, ARHGEF35, TRMO, SSBP1, MIOS, SLC71A1, CYP1A1, ZBTB18, SNX12, NUFIP1, NOP58, GPALPP1, STXBP6, NOLC1, METTL26, MBD6, KANSL1, CEP350, CAMLG, ZC3H6, SLC24A4, HERPUD1, ACOT6, VPS72, SUSD2,
STK11, SACM1L, LDHA, KMT2A, AGR2, THOC3, SPINK4, MRPS23, FLYWCH1, CKS2, ADIRF, SCML1, MYLIP, ANKDD1A, SAMD11, ZZEF1, WNT5A, SYNM, SRGN, NR2F2, CYB5D2, RPL35A, RPL10A, DRC9, ATP5MC3,
NUDT4, MRPS18B, IL21R, PCNA, NXT1, MYH10, HOOK1, HIBADH, ACP6, TUT1, RBM26, RANGAP1, PRELID3B, MRPS26, ME3, STOML2, RUNX1, MRFAP1, GLS, CSTF1, AURKA, UBE2E2, TNF, RPS13, RIMBP3C,
RIMBP3B, ID2, DSP, SUCLG1, SAR1B, RPL41, NKAIN1, JPT2, CENPM, RBM20, PTBP1, GALK2, FLT3, EPCAM, DDX19A, COPS2, ANKRD54, XXYLT1, TOM1, RRM1, RPL23A, NR1H3, ILF3, ACP2, RUBCNL,
RIPK1, MIER2, OXSM, NGLY1, MRPL24, MFAP3L, ITGAL, INO80B, FSCN1, DCP1A, SLC20A1, RPLP2, FBXW9, MTF2, MMACHC, HPS5, GTF2H1, CCDC163, UQCC4, ZC3HAV1L, TARP, RSL1D1, RASSF1, HSF4, DNAJA3,
NSA2, LGALS1, GFM2, EHD4, TPMT, SRSF1, NOC4L, KDM1B, EFCC1, DNAJC16, DDX51, CFAP92, ANAPC10, ABCE1, TPBGL, TMPRSS2, PLA2G6, METTL16, ITPR1, CSKMT, CCDC91, C11orf98, ZNF143, SDCBP2, SCD5,
GPR27, ERICH5, YARS1, S100PBP, NECAB3, KCNAB2, HDGF, GAREM1, ETV3, CHD1L, CAPRIN1, XPC, TXNRD1, SV2C, SPSB4, RPL9, PRMT5, PDGFRA, NRCAM, MRPS14, LSM3, LIAS, GAS6, ZNF132, PPP4R3A,
NWD2, NAA16, MTRF1, GTF2A1, GABPA, EHD1, ATP5PF, ZFYVE21, XRCC3, NABP1, DEDD2, BTF3, ACOT4, SPATA9, SMYD2, RHOBTB3, H2AZ2, FARP2, CXXC1, BLOC1S4, ANKRD39, TMSB15A, SLC19A2, SFPQ, XPNPEP1,
SYT17, NUP54, MYL6B, EIF3K, DPP9, DDX21, C2orf42, ARHGAP29, ABCB10, SMARCA2, PCSK6, H3C1, HNRNPUL1, H4C4, GLT1D1, GALNT11, DOCK8, TCEAL2, RBM3, RBKS, MITF, JOSD1, HDGFL2, GLUD2, CALM1,
BABAM2, TRA2B, TLN1, THADA, TCAF2, SRSF12, SLC40A1, SLC35D1, SIRT6, SH2D1A, PTPN20, KIAA0319, DNAH14, CREB3, CDV3, C1orf21, ATP2B1, ANKRD24, AIM2, ZZZ3, ZMYND8, UBE2R2, TM2D3, RPL3, PRKAA2,
NEURL1B, MTHFD2, DCUN1D4, GPRASP3, ATF3, WTAP, USP33, SOD2, PLPPR5, LYRM1, DOCK10, CRELD1, CHGB, CCZ1B, TSSC4, STOX1, SMAD2, RGL4, MUC5B, YTHDC1, TUBGCP5, TARS3, SLC16A14, OLFML2B, OCIAD1
